hsa-miR-518d-5p
Homo sapiens, DIANA-TarBase v9

Targets supported by PAR-CLIP (61):
AFF4 NR1D2 RALGPS1 PRKDC C6orf62 FRMD5 KMT2D INO80 GAN CWC22 AKT1 GPR149 OCRL POLR1C NFYA TGFBR1 NCOA7 EPHB1 HELZ RNF170 HNRNPA2B1 THOC2 MMS22L CYFIP2 SYNJ2
ZYG11B PLSCR1 SLC39A14 PPP6R1 KCNE5 QSOX2 TRAPPC2L DTWD1 TRIM71 SLC7A1 SLC39A1 CMC2 GCN1 OGA WAPL QSER1 ZNF518A ELP4 ZCCHC10 CREB1 PIM2 TNRC6A MGST3 ABL1 LUC7L3
LDHB FYCO1 RIF1 MAGEA11 GNAQ JPH3 UBE2Z RBM28 TFDP2 MAN1A2 H4C9
